Disease: LONG QT SYNDROME 3
Species: Homo sapiens
Database: DisGeNET, all sources
UMLS: C1859062
Class: Disease or Syndrome

Score 0.3 or more (1):
SCN5A

Score 0.1 to 0.3 (1):
KCNH2

Score below 0.1, mostly text-mined (5):
- KCNQ1 (potassium voltage-gated channel subfamily Q member 1)
- POU5F1 (POU class 5 homeobox 1)
- LIN28A (lin-28 RNA binding posttranscriptional regulator A)
- POU5F1P3 (POU class 5 homeobox 1 pseudogene 3)
- POU5F1P4 (POU class 5 homeobox 1 pseudogene 4)
